Organism: Schizosaccharomyces pombe
Source: Gene Ontology annotations
Aspect: biological process
Evidence codes: EXP inferred from experiment; IBA biological aspect of ancestor; NAS non-traceable author statement

Genes annotated directly (7):
- mis4 (adherin Mis4): involved in, NAS PMID:26687354; IBA
- psc3 (mitotic cohesin complex non-SMC subunit Psc3): involved in, NAS PMID:11069892
- psm1 (cohesin subunit Psm1): involved in, NAS PMID:11069892
- psm3 (cohesin subunit Psm3): involved in, NAS PMID:11069892
- rad21 (mitotic cohesin complex non-SMC subunit Rad21): involved in, NAS PMID:11069892
- SPOM_SPAC9G1.08C (phospholipase): involved in, EXP PMID:40193710
- ssl3 (cohesin loading factor Ssl3): involved in, NAS PMID:26687354

Complexes and other annotated entities (2):
- SCC2-SCC4 cohesin loader complex: involved in, NAS PMID:26687354
- Nuclear mitotic cohesin complex: involved in, NAS PMID:11069892

GO term: establishment of mitotic sister chromatid cohesion
The process in which the sister chromatids of a replicated chromosome become joined along the entire length of the chromosome during S phase during a mitotic cell cycle.
Identifier: GO:0034087
Parent terms: is a establishment of sister chromatid cohesion; is a mitotic cell cycle process; part of mitotic sister chromatid cohesion
